Organism: Homo sapiens
Source: Harmonizome dataset HMDB Metabolites of Enzymes
Set type: metabolite
Association: protein-metabolite associations by manual literature curation
Measurement: association by literature curation

Genes (34):
PNPLA4, CPT1A, APOA5, CES1, PNLIPRP1, MGLL, CEL, MOGAT2, MTTP, MOGAT3, LIPE, DGAT2, SLC27A1, DGAT1, MOGAT1, APOA1, LIPA, P4HB, APOB, PNLIP, APOC3, PLB1, LIPC, LIPF, CD36,
APOA4, LPL, CPT1B, LIPG, CPT2, PNLIPRP2, CETP, APOE, PNPLA3

Gene list: TG(20:2n6/24:0/18:3(9Z,12Z,15Z))
Link: http://www.hmdb.ca/metabolites/HMDB53348
